DNA replication preinitiation complex
Caenorhabditis elegans, Gene Ontology annotations

A protein-DNA complex assembled at eukaryotic DNA replication origins immediately prior to the initiation of DNA replication. The preinitiation complex is formed by the assembly of additional proteins onto an existing prereplicative complex. In budding yeast, the additional proteins might include Cdc45p, Sld2p, Sld3p, Dpb11p, DNA polymerases, and others; in fission yeast the GINS complex is present.

Identifier: GO:0031261
Synonyms: pre-IC
Parent terms: is a protein-DNA complex; is a nuclear protein-containing complex; part of nucleoplasm
Child terms with annotated genes: GINS complex (4); CMG complex (2)
Aspect: cellular component
Evidence codes: IBA biological aspect of ancestor

Genes annotated directly (1):
- evl-18 (Cell division control protein 45 homolog): part of, IBA

Further genes annotated to more specific terms (4):
- psf-1 (putative DNA replication complex GINS protein PSF1)
- psf-2 (putative DNA replication complex GINS protein PSF2)
- psf-3 (DNA replication complex GINS protein PSF3)
- sld-5 (DNA replication complex GINS protein SLD5;DNA replication complex GINS protein SLD5 C-terminal domain-containing protein)
